OMIM Gene-Disease Associations
Organism: Homo sapiens
Source: Harmonizome
Disease- or phenotype-causing gene mutations for heritable human diseases or phenotypes curated from biomedical publications

IQSEC2 (mental retardation, x-linked 78)
STRA6 (microphthalmia, isolated, with coloboma 8)
IL2RA ({diabetes, mellitus, insulin-dependent, susceptibility to, 10})
VWF (von willibrand disease, type 3)
CETP ([high density lipoprotein cholesterol level qtl 10])
AGPS (rhizomelic chondrodysplasia punctata, type 3)
ANIB3 (aneurysm, intracranial berry, 3)
TRPV4 (spondylometaphyseal dysplasia, kozlowski type)
PIEZO2 (arthrogryposis, distal, type 3)
NCF1 (chronic granulomatous disease due to deficiency of ncf-1)
PSORS10 ({psoriasis susceptibility 10})
RAX (microphthalmia, isolated 3)
CLLS4 ({leukemia, chronic lymphocytic susceptibility to, 4})
NCR3 ({malaria, mild, susceptibility to})
SNTA1 (long qt syndrome 12)
COL2A1 (stickler syndrome, type i)
CHRNA5, GABBR2 ({nicotine dependence, susceptibility to})
CMH21 (cardiomyopathy, familial hypertrophic, 21)
CACNA1F (night blindness, congenital stationary (incomplete), 2a, x-linked)
GJB3 (deafness, autosomal dominant, with peripheral neuropathy)
MYP16 (myopia 16)
TGM6 (spinocerebellar ataxia 35)
NOG (stapes ankylosis with broad thumb and toes)
KCNMB1 ({hypertension, diastolic, resistance to})
ATP1A2 (migraine, familial hemiplegic, 2)
BCC6 ({basal cell carcinoma, susceptibility to, 6})
CLDN14 (deafness, autosomal recessive 29)
TRIOBP (deafness, autosomal recessive 28)
HPC7 ({prostate cancer, hereditary, 7})
ABCB4 (cholestasis, progressive familial intrahepatic 3)
